Mz325
Homo sapiens, Probes & Drugs

Targets (7):
- HDAC6 (histone deacetylase 6): biochemical pActivity 7.37; cellular pActivity 7.37
- HDAC1 (histone deacetylase 1): biochemical pActivity 5.66; cellular pActivity 5.66
- HDAC8 (histone deacetylase 8): biochemical pActivity 5.53
- HDAC2 (histone deacetylase 2): biochemical pActivity 5.22; cellular pActivity 5.22
- SIRT2 (sirtuin 2): biochemical pActivity 6.28; cellular pActivity 6.25
- HDAC3 (histone deacetylase 3): biochemical pActivity 5.6
- NCOR2 (nuclear receptor corepressor 2): cellular pActivity 5.6
